# kidney cancer cell

Organism: Homo sapiens
Source: TISSUES (Jensen lab), knowledge channel; confidence from 1 to 5
Aspect: BrendaTissueOBO

A cell of benign or cancerous growth originating from kidney tissue (for example renal cell carcinoma, hypernephroma).

Genes annotated directly: confidence 4, UniProtKB-RC (67):
- AARS1 (alanyl-tRNA synthetase 1)
- AXIN1 (axin 1)
- BCR (BCR activator of RhoGEF and GTPase)
- BRAP (BRCA1 associated protein)
- CA12 (carbonic anhydrase 12)
- CA9 (carbonic anhydrase 9)
- CACTIN (cactin, spliceosome C complex subunit)
- CCT8 (chaperonin containing TCP1 subunit 8)
- CRYAB (crystallin alpha B)
- CTNNA1 (catenin alpha 1)
- DNAJA2 (DnaJ heat shock protein family (Hsp40) member A2)
- ECI2 (enoyl-CoA delta isomerase 2)
- EPHB2 (EPH receptor B2)
- FBXO9 (F-box protein 9)
- GAL3ST1 (galactose-3-O-sulfotransferase 1)
- GCC2 (GRIP and coiled-coil domain containing 2)
- HSP90AA1 (heat shock protein 90 alpha family class A member 1)
- IGBP1 (immunoglobulin binding protein 1)
- IL13RA2 (interleukin 13 receptor subunit alpha 2)
- KLHL12 (kelch like family member 12)
- LDHA (lactate dehydrogenase A)
- LDHB (lactate dehydrogenase B)
- LIMS1 (LIM zinc finger domain containing 1)
- LMNA (lamin A/C)
- LYSMD4 (LysM domain containing 4)
- MAPK14 (mitogen-activated protein kinase 14)
- MED6 (mediator complex subunit 6)
- MESD (mesoderm development LRP chaperone)
- MOK (MOK protein kinase)
- NCOA1 (nuclear receptor coactivator 1)
- NDUFV3 (NADH:ubiquinone oxidoreductase subunit V3)
- NEDD9 (neural precursor cell expressed, developmentally down-regulated 9)
- NEK1 (NIMA related kinase 1)
- NIBAN1 (niban apoptosis regulator 1)
- NRG1 (neuregulin 1)
- NUB1 (negative regulator of ubiquitin like proteins 1)
- PFKFB3 (6-phosphofructo-2-kinase/fructose-2,6-biphosphatase 3)
- PHF11 (PHD finger protein 11)
- PLAAT3 (phospholipase A and acyltransferase 3)
- PPP2R5C (protein phosphatase 2 regulatory subunit B'gamma)
- PTPMT1 (protein tyrosine phosphatase mitochondrial 1)
- RABEP1 (rabaptin, RAB GTPase binding effector protein 1)
- RBCK1 (RANBP2-type and C3HC4-type zinc finger containing 1)
- RBM5 (RNA binding motif protein 5)
- RBPJ (recombination signal binding protein for immunoglobulin kappa J region)
- RLIM (ring finger protein, LIM domain interacting)
- ROCK1 (Rho associated coiled-coil containing protein kinase 1)
- RPLP2 (ribosomal protein lateral stalk subunit P2)
- SCAF11 (SR-related CTD associated factor 11)
- SPECC1L (sperm antigen with calponin homology and coiled-coil domains 1 like)
- ST13 (ST13 Hsp70 interacting protein)
- STIP1 (stress induced phosphoprotein 1)
- STK11 (serine/threonine kinase 11)
- STX4 (syntaxin 4)
- SUCLA2 (succinate-CoA ligase ADP-forming subunit beta)
- TP53BP2 (tumor protein p53 binding protein 2)
- TRIP10 (thyroid hormone receptor interactor 10)
- TRMT10C (tRNA methyltransferase 10C, mitochondrial RNase P subunit)
- UBE3A (ubiquitin protein ligase E3A)
- USH1C (USH1 protein network component harmonin)
- VHL (von Hippel-Lindau tumor suppressor)
- YIPF2 (Yip1 domain family member 2)
- YTHDF2 (YTH N6-methyladenosine RNA binding protein F2)
- ZC3H14 (zinc finger CCCH-type containing 14)
- ZNF608 (zinc finger protein 608)
- ZRSR2 (zinc finger CCCH-type, RNA binding motif and serine/arginine rich 2)
- ZSCAN21 (zinc finger and SCAN domain containing 21)

Identifier: BTO:0000680
Child terms with annotated genes: renal cell carcinoma cell (67)
